Gene list: X-linked intellectual disability with isolated growth hormone deficiency ORPHA:67045
Species: Homo sapiens
Database: Enrichr library Orphanet Augmented 2021
Set type: genes associated with a disease
Resource: http://www.orphadata.org/

Genes (101):
SALL4, CRYGEP, CNMD, MAGEL2, SYT10, CENPVL1, TMEFF1, SPSB4, CNTFR, TACR3, RCOR2, FGFBP3, CECR2, PRR36, ADAMTS19, PLPPR5, RPRM, IGDCC3, PCDHA2, TRAPPC13P1, BMP7, NUDT10, MSI1, SOX2, SOX3,
FREM2, HRH3, OTX2, ZIC3, ADAMTS20, CLDN6, SLC35F1, ZIC2, CCKBR, GRID2, VAT1L, LINGO1, IRS4, ECEL1, CCDC177, BTBD17, TMSB15A, COL2A1, TRIM71, SOX11, SOX21, NCAN, ZDHHC22, GAP43, SOX1,
ST8SIA2, RIMS4, COL26A1, SEMA5B, NKAIN1, CRABP1, SLC7A3, CACNG4, OLIG3, MYCN, GPR50, HCN4, PLA2G3, GPR139, SYT6, CENPVL3, C2CD4C, CTNND2, PLPPR3, IGLON5, TUBB2B, RND2, DISP3, NXPH2, DPYSL5,
EFNB3, RHBDL3, HES3, CACNG7, PHF21B, GAL3ST3, ZNF423, POU3F4, CHST8, PCDHA11, SALL2, KIF1A, NKAIN4, FBN3, GNAQP1, EPHA7, SEPTIN3, PCDHA12, KCNQ2, CAMKV, PCDH8, NHLH2, GRIK3, IGFBPL1, SALL3,
JPH3
